# regulation of kinetochore assembly

Organism: Danio rerio
Source: Gene Ontology annotations
Aspect: biological process
Evidence codes: IBA biological aspect of ancestor

Any process that modulates the rate, frequency, or extent of kinetochore assembly, the aggregation, arrangement and bonding together of a set of components to form the kinetochore, a multisubunit complex that is located at the centromeric region of DNA and provides an attachment point for the spindle microtubules.

Genes annotated directly (1):
- senp6a (SUMO specific peptidase 6a): involved in, IBA

Identifier: GO:0090234
Parent terms: is a regulation of chromosome organization; is a regulation of protein-containing complex assembly; is a regulation of organelle assembly
Regulates: regulates kinetochore assembly
